# Golgi calcium ion homeostasis

Organism: Aspergillus nidulans FGSC A4
Source: Gene Ontology annotations
Aspect: biological process
Evidence codes: IBA biological aspect of ancestor

Any process involved in the maintenance of an internal steady state of calcium ions within the Golgi apparatus of a cell or between the Golgi and its surroundings.

Genes annotated directly (1):
- ANIA_04814 (TMEM165/GDT1 family protein): involved in, IBA

Identifier: GO:0032468
Synonyms: calcium ion homeostasis in Golgi; Golgi calcium ion concentration regulation; regulation of calcium ion concentration in Golgi; regulation of Golgi calcium ion concentration
Parent terms: is a intracellular calcium ion homeostasis
